# single-stranded RNA binding

Organism: Xenopus tropicalis
Source: Gene Ontology annotations
Aspect: molecular function
Evidence codes: IBA biological aspect of ancestor; ISS sequence or structural similarity

Binding to single-stranded RNA.

Genes annotated directly (1):
- lactb2 (lactamase beta 2): enables, ISS

Genes annotated directly: enables, IBA (14):
- ago4 (argonaute 4, RISC catalytic component)
- ilf3 (interleukin enhancer binding factor 3)
- rbm7 (RNA binding motif protein 7)
- ago3 (argonaute 3, RISC catalytic component)
- rigi (RNA sensor RIG-I)
- ago2 (argonaute 2, RISC catalytic component)
- exosc10 (exosome component 10)
- cnbp (CCHC-type zinc finger nucleic acid binding protein)
- blvrb (biliverdin reductase B)
- endov (endonuclease V)
- ifih1 (interferon induced, with helicase C domain 1)
- dhx58 (DEXH-box helicase 58)
- zfr (zinc finger RNA binding protein)
- strbp (spermatid perinuclear RNA binding protein)

Further genes annotated to more specific terms (19):
rbm11, rbms3, pabpc4, dis3l2, khdrbs2, pabpc1, ddx1, pabpc1l, khdrbs1, pan3, pabpn1, LOC100490872, rbms2, fmr1, zc3h14, pabpn1l, rbms1, u2af2, elavl1

Identifier: GO:0003727
Synonyms: ssRNA binding
Parent terms: is a RNA binding
Child terms with annotated genes: poly-pyrimidine tract binding (11); RNA strand annealing activity (1); poly-purine tract binding (15)
